# YTHDF3-AS1

Organism: Homo sapiens
Source: miEAA, NPInter precursor

microRNAs (5):
- hsa-mir-150
- hsa-mir-194-2
- hsa-mir-24-1
- hsa-mir-448
- hsa-mir-6766
